# protein-folding chaperone binding

Organism: Arabidopsis thaliana
Source: Gene Ontology annotations
Aspect: molecular function
Evidence codes: IBA biological aspect of ancestor; IDA direct assay; IEA electronic annotation; IPI physical interaction

Binding to a chaperone protein, a class of proteins that bind to nascent or unfolded polypeptides and ensure correct folding or transport.

Genes annotated directly (6):
- TOC132 (multimeric translocon complex in the outer envelope membrane 132): enables, IPI with CHL-CPN10 PMID:24736607
- TOC159 (translocon at the outer envelope membrane of chloroplasts 159): enables, IPI with CPN60B PMID:24736607
- AT4G02450 (HSP20-like chaperones superfamily protein): enables, IDA PMID:20349287; IBA; IEA
- CLA1 (Deoxyxylulose-5-phosphate synthase): enables, IDA (has input HSP21) PMID:34021140
- AT3G03773 (HSP20-like chaperones superfamily protein): enables, IDA PMID:20349287; IBA
- CHIP (carboxyl terminus of HSC70-interacting protein): enables, IPI with HSP70 PMID:20028838; IBA

Genes annotated directly: enables, IBA (19):
- AT1G10350 (DNAJ heat shock family protein)
- AT1G11040 (HSP40/DnaJ peptide-binding protein)
- AT1G59725 (DNAJ heat shock family protein)
- AT2G20550 (HSP40/DnaJ peptide-binding protein)
- AT2G20560 (DNAJ heat shock family protein)
- AT3G08910 (DNAJ heat shock family protein)
- AT3G47940 (DNAJ heat shock family protein)
- AT3G60210 (GroES-like family protein)
- AT3G62190 (Chaperone DnaJ-domain superfamily protein)
- AT4G28480 (DNAJ heat shock family protein)
- AT5G01390 (DNAJ heat shock family protein)
- AT5G25530 (DNAJ heat shock family protein)
- ATERDJ3B (DNAJ heat shock family protein)
- CHL-CPN10 (chloroplast chaperonin 10)
- CPN10 (chaperonin 10)
- CPN20 (chaperonin 20)
- PFD6 (prefoldin 6)
- TIM44-1 (translocase inner membrane subunit 44-1)
- TIM44-2 (translocase inner membrane subunit 44-2)

Genes annotated directly: enables, IEA (11):
- BAG6 (BCL-2-associated athanogene 6)
- AT5G06410 (DNAJ heat shock N-terminal domain-containing protein)
- EMB1241 (Co-chaperone GrpE family protein)
- AT1G36390 (Co-chaperone GrpE family protein)
- SGT1A (phosphatase-like protein)
- BAG5 (BCL-2-associated athanogene 5)
- AT5G58110 (chaperone binding / ATPase activator)
- AT3G12050 (Aha1 domain-containing protein)
- SGT1B (phosphatase-like protein)
- MGE1 (Co-chaperone GrpE family protein)
- AR192 (Co-chaperone GrpE family protein)

Genes annotated directly: enables, IEA; IBA (4):
BAG1 BAG4 BAG2 BAG3

Further genes annotated to more specific terms (12):
Fes1A, HIP1, AT5G49060, maMYB, J3, J2, AT5G06110, AT5G05750, TDX, AT3G11450, TPR2, AT3G57340

Identifier: GO:0051087
Synonyms: chaperone protein binding
Parent terms: is a protein binding
Child terms with annotated genes: Hsp70 protein binding (13)
